BCL6 (BCL6 transcription repressor)
Homo sapiens, ChEA3, ARCHS4 co-expression library

Content: the 300 genes whose expression follows the factor's most closely across public RNA-seq samples

Co-expressed genes (300):
FPR1, CXCR2, NFAM1, FPR2, CXCR1, CEACAM3, TNFRSF10C, FAM157A, ADGRG3, LILRB3, VNN2, MMP25, PROK2, FFAR2, MYO1F, P2RY13, FCGR3B, ZDHHC18, MNDA, CSF3R, ABTB1, ADGRE3, ARRB2, RASGRP4, HCK,
ALOX5, GLT1D1, NCF2, SPI1, CYTH4, MXD1, NADK, DYSF, LILRA6, ATG16L2, TLR8, C5AR1, SIGLEC5, SMAP2, WAS, SIRPB1, LRRC25, ITGAX, XPO6, FMNL1, NAMPT, SIRPB2, ADAM8, ARAP1, SLC12A9,
ADGRE5, DOK3, FGR, CLEC7A, RASSF2, YPEL3, LILRA2, HCG27, SECTM1, GMIP, FRAT1, NCF1B, EFHD2, FRAT2, EVI2B, NCF1C, NCF4, FCGR3A, DENND3, PTAFR, ACSL1, AQP9, HLA-C, HRH2, LILRA5,
ICAM3, CFP, IL6R, S100A9, R3HDM4, NCF1, JAML, LITAF, VASP, GPSM3, IFITM2, ARHGAP27, NBEAL2, OSCAR, GCA, RARA, IL17RA, APOBEC3A, CEBPD, SBNO2, HLA-B, LILRB2, PILRA, CHST15, MSRB1,
TNFRSF1A, TLR4, NIBAN1, SIGLEC14, DPEP2, PREX1, HLA-E, LYN, RNF149, THEMIS2, LRP10, MOB3A, FLOT2, TREM1, ITGB2, SSH2, FGD3, PLCB2, TNFRSF1B, ARHGAP30, MEFV, AP5B1, HK3, SHKBP1, TLR2,
TCIRG1, CTSS, ITM2B, PPP1R18, LSP1, NLRC4, TSC22D4, HCLS1, CR1, MBOAT7, CORO1A, MCL1, HLA-A, CCDC88B, PHC2, ZYX, LILRA1, PLBD1, DENND5A, AKNA, ABCA7, ADGRE2, TFEB, TLR6, ALPL,
TLR1, PHOSPHO1, RIN3, STK40, SIGLEC9, NLRP12, ZNF467, STAT6, SIRPA, TYROBP, SELL, CCR3, GNAI2, PADI2, CYP4F3, CPPED1, PRKCD, LIMK2, HCAR3, RXRA, SH3BP2, BCL3, ZBTB7B, TXNIP, SLC6A6,
LRRK2, CSF2RBP1, HCAR2, EHBP1L1, ARHGAP45, CD300LB, GRK2, IGSF6, CEBPB, CCR1, MAP3K3, TECPR2, APBB1IP, SIPA1, PLEKHO2, SLC45A4, KCNE3, TMEM154, CSF2RB, LAPTM5, PIK3CD, TYMP, ARHGAP25, FCGR1BP, STAT5B,
STK10, PTPRJ, GLIPR2, RGS14, MX2, SEC14L1, IL4R, S1PR4, RHOG, FCN1, SLC11A1, ZFP36, SIGLEC10, FOLR3, SORL1, LCP1, CTDSP2, NOD2, IRF1, PLXNC1, PADI4, PSTPIP1, ELL, ARHGEF1, TRIM25,
OXER1, TFE3, TRANK1, PGLYRP1, FGL2, WIPF1, NHSL2, LCP2, CLEC4E, ITGAM, MEGF9, IFNGR2, NTNG2, RNF166, SLC25A37, MGAM, BST1, PTPN6, CSRNP1, WDTC1, GAB2, CLEC4D, LFNG, ZFP36L1, IQSEC1,
IRF9, NAMPTP1, PARVG, STEAP4, KLF2, SELPLG, RNASET2, SAP25, LRCH4, SLC43A2, PYGL, TYK2, PSD4, OR52K3P, S100A8, RIPOR2, DHX34, RGS19, RELT, ARHGAP4, TBXAS1, STX11, RAB43, MED25, ADGRE1,
LST1, ATG2A, DOCK8, CMTM2, TREML2, FCGR1A, SEMA4A, NATD1, SLC9A8, CREB5, FCGRT, ELF4, CYTH1, UNC93B1, PXN, TLR9, NLRP1, CSK, PTK2B, FOS, ITPRIP, PIK3R5, JUNB, CORO7, RPS6KA1
